Organism: Caenorhabditis elegans
Source: Alliance of Genome Resources disease annotations
Evidence codes: IEA electronic annotation

Associated genes (1):
- crb-1 (uncharacterized protein): implicated via orthology, IEA based on CRB1 (Hsa), Crb1 (Mmu), crb (Dme)

Disease: Leber congenital amaurosis 8
A Leber congenital amaurosis that is characterized by night blindness and thick unlaminated retinas and has material basis in mutation in the CRB1 gene on chromosome 1q31-q32.
Identifier: DOID:0110079
Synonyms: LCA8
Parent terms: is a autosomal recessive disease; is a Leber congenital amaurosis
